cupric reductase (NADH) activity
Mus musculus, Gene Ontology annotations

Catalysis of the reaction: 2 Cu2+ + NADH = 2 Cu+ + H+ + NAD+.

Identifier: GO:0008823
Parent terms: is a oxidoreductase activity, acting on metal ions, NAD or NADP as acceptor
Aspect: molecular function
Evidence codes: IBA biological aspect of ancestor; IDA direct assay; IEA electronic annotation

Genes annotated directly (3):
- Steap2 (six transmembrane epithelial antigen of prostate 2): enables, IDA PMID:16609065; IBA; IEA
- Steap3 (STEAP family member 3): enables, IDA PMID:16609065; IBA; IEA
- Steap4 (STEAP family member 4): enables, IDA PMID:16609065; IBA; IEA

Shown not to apply (1):
- Steap1 (six transmembrane epithelial antigen of the prostate 1): enables, IDA PMID:16609065
